Organism: Homo sapiens
Source: MSigDB 2026.2.Hs, GO biological process

Members (142):
- HCAR2 (hydroxycarboxylic acid receptor 2)
- CRHR2 (corticotropin releasing hormone receptor 2)
- RAC1 (Rac family small GTPase 1)
- NR1H4 (nuclear receptor subfamily 1 group H member 4)
- DAB2 (DAB adaptor protein 2)
- C1QTNF1 (C1q and TNF related 1)
- NNAT (neuronatin)
- KISS1R (KISS1 receptor)
- AACS (acetoacetyl-CoA synthetase)
- TACR3 (tachykinin receptor 3)
- PPARG (peroxisome proliferator activated receptor gamma)
- FFAR4 (free fatty acid receptor 4)
- GNAS (GNAS complex locus)
- MCU (mitochondrial calcium uniporter)
- NLGN2 (neuroligin 2)
- CRH (corticotropin releasing hormone)
- PRKD1 (protein kinase D1)
- GHRH (growth hormone releasing hormone)
- FFAR1 (free fatty acid receptor 1)
- RETN (resistin)
- VAMP7 (vesicle associated membrane protein 7)
- GABBR1 (gamma-aminobutyric acid type B receptor subunit 1)
- PPARD (peroxisome proliferator activated receptor delta)
- PSMD9 (proteasome 26S subunit, non-ATPase 9)
- EDN1 (endothelin 1)
- GALR1 (galanin receptor 1)
- OSBP (oxysterol binding protein)
- SYBU (syntabulin)
- FGB (fibrinogen beta chain)
- OXCT1 (3-oxoacid CoA-transferase 1)
- AIMP1 (aminoacyl tRNA synthetase complex interacting multifunctional protein 1)
- ISL1 (ISL LIM homeobox 1)
- BLK (BLK proto-oncogene, Src family tyrosine kinase)
- C1QTNF3 (C1q and TNF related 3)
- KISS1 (KiSS-1 metastasis suppressor)
- NMB (neuromedin B)
- RFX6 (regulatory factor X6)
- DYNLL1 (dynein light chain LC8-type 1)
- GPRC6A (G protein-coupled receptor class C group 6 member A)
- DOC2B (double C2 domain beta)
- CACNG4 (calcium voltage-gated channel auxiliary subunit gamma 4)
- BAIAP3 (BAI1 associated protein 3)
- ABAT (4-aminobutyrate aminotransferase)
- TRPM4 (transient receptor potential cation channel subfamily M member 4)
- NEUROD1 (neuronal differentiation 1)
- IRS2 (insulin receptor substrate 2)
- ALDOA (aldolase, fructose-bisphosphate A)
- PRKACB (protein kinase cAMP-activated catalytic subunit beta)
- NKX3-1 (NK3 homeobox 1)
- GPER1 (G protein-coupled estrogen receptor 1)
- RAPGEF3 (Rap guanine nucleotide exchange factor 3)
- PRKACA (protein kinase cAMP-activated catalytic subunit alpha)
- HNF1A (HNF1 homeobox A)
- TRPA1 (transient receptor potential cation channel subfamily A member 1)
- RAPGEF4 (Rap guanine nucleotide exchange factor 4)
- NMU (neuromedin U)
- LRRC8A (leucine rich repeat containing 8 VRAC subunit A)
- GCG (glucagon)
- CARTPT (CART prepropeptide)
- SIRT6 (sirtuin 6)
- ECRG4 (ECRG4 augurin precursor)
- TFR2 (transferrin receptor 2)
- GRP (gastrin releasing peptide)
- SLC30A8 (solute carrier family 30 member 8)
- CAPN10 (calpain 10)
- PRKACG (protein kinase cAMP-activated catalytic subunit gamma)
- HFE (homeostatic iron regulator)
- INHBA (inhibin subunit beta A)
- UCN3 (urocortin 3)
- CD38 (CD38 molecule)
- TM7SF3 (transmembrane 7 superfamily member 3)
- CRHR1 (corticotropin releasing hormone receptor 1)
- NKX6-1 (NK6 homeobox 1)
- GPLD1 (glycosylphosphatidylinositol specific phospholipase D1)
- TNFSF11 (TNF superfamily member 11)
- LEP (leptin)
- SOX11 (SRY-box transcription factor 11)
- SCT (secretin)
- RPH3AL (rabphilin 3A like (without C2 domains))
- ABCC8 (ATP binding cassette subfamily C member 8)
- GLUD1 (glutamate dehydrogenase 1)
- RAB8B (RAB8B, member RAS oncogene family)
- MLXIPL (MLX interacting protein like)
- TAC1 (tachykinin precursor 1)
- SNX4 (sorting nexin 4)
- ITSN1 (intersectin 1)
- MYRIP (myosin VIIA and Rab interacting protein)
- TUNAR (transmembrane neural differentiation associated intracellular calcium regulator)
- UCN (urocortin)
- HLA-DRB1 (major histocompatibility complex, class II, DR beta 1)
- PPP3CB (protein phosphatase 3 catalytic subunit beta)
- P2RY1 (purinergic receptor P2Y1)
- FGG (fibrinogen gamma chain)
- CAMP (cathelicidin antimicrobial peptide)
- MRGPRE (MAS related GPR family member E)
- SLC2A2 (solute carrier family 2 member 2)
- PDX1 (pancreatic and duodenal homeobox 1)
- GHRL (ghrelin and obestatin prepropeptide)
- CACNA2D1 (calcium voltage-gated channel auxiliary subunit alpha2delta 1)
- ILDR1 (immunoglobulin like domain containing receptor 1)
- FGA (fibrinogen alpha chain)
- EDN3 (endothelin 3)
- SIRT3 (sirtuin 3)
- PCK2 (phosphoenolpyruvate carboxykinase 2, mitochondrial)
- BAD (BCL2 associated agonist of cell death)
- CYP19A1 (cytochrome P450 family 19 subfamily A member 1)
- TACR1 (tachykinin receptor 1)
- JAK2 (Janus kinase 2)
- BMP6 (bone morphogenetic protein 6)
- RBP4 (retinol binding protein 4)
- INHA (inhibin subunit alpha)
- GAL (galanin and GMAP prepropeptide)
- SOX4 (SRY-box transcription factor 4)
- TCF7L2 (transcription factor 7 like 2)
- SELENOT (selenoprotein T)
- GCK (glucokinase)
- GIPR (gastric inhibitory polypeptide receptor)
- PLA2G6 (phospholipase A2 group VI)
- ADCYAP1 (adenylate cyclase activating polypeptide 1)
- INS (insulin)
- GHRHR (growth hormone releasing hormone receptor)
- CASR (calcium sensing receptor)
- ACSL4 (acyl-CoA synthetase long chain family member 4)
- PRKCA (protein kinase C alpha)
- STX4 (syntaxin 4)
- NADK (NAD kinase)
- SPP1 (secreted phosphoprotein 1)
- PLA2G3 (phospholipase A2 group III)
- MYB (MYB proto-oncogene, transcription factor)
- TRPM5 (transient receptor potential cation channel subfamily M member 5)
- TARDBP (TAR DNA binding protein)
- RASL10B (RAS like family 10 member B)
- ARRB1 (arrestin beta 1)
- NR0B2 (nuclear receptor subfamily 0 group B member 2)
- VAMP8 (vesicle associated membrane protein 8)
- PRKN (parkin RBR E3 ubiquitin protein ligase)
- C2CD2L (C2CD2 like)
- INHBB (inhibin subunit beta B)
- ADCY8 (adenylate cyclase 8)
- EFNA5 (ephrin A5)
- DRD2 (dopamine receptor D2)
- GNAQ (G protein subunit alpha q)

Gene list: GOBP_POSITIVE_REGULATION_OF_HORMONE_SECRETION
positive regulation of hormone secretion
Exact source: GO:0046887
